PMC3102668-pone.0019774.s021.xls-LT7 Vs LT6-up Regulation-Pig Gene Symbol
Homo sapiens, Enrichr library Rummagene signatures

Study: PMC3102668
Set type: gene sets mined from supplementary tables of open-access papers
Resource: https://rummagene.com/

Labelled up (42):
- CAT (catalase)
- EGF (epidermal growth factor)
- CXCL10 (C-X-C motif chemokine ligand 10)
- ADSS1 (adenylosuccinate synthase 1)
- PGK1 (phosphoglycerate kinase 1)
- MAPK12 (mitogen-activated protein kinase 12)
- GPI (glucose-6-phosphate isomerase)
- PKM (pyruvate kinase M1/2)
- CTSB (cathepsin B)
- IRF7 (interferon regulatory factor 7)
- CAV2 (caveolin 2)
- RYR1 (ryanodine receptor 1)
- MYH7 (myosin heavy chain 7)
- ENO3 (enolase 3)
- RPSA (ribosomal protein SA)
- TPM2 (tropomyosin 2)
- FABP3 (fatty acid binding protein 3)
- CAV1 (caveolin 1)
- ACADL (acyl-CoA dehydrogenase long chain)
- AMPD1 (adenosine monophosphate deaminase 1)
- ARPC1B (actin related protein 2/3 complex subunit 1B)
- ACADM (acyl-CoA dehydrogenase medium chain)
- RAMP1 (receptor activity modifying protein 1)
- COX7C (cytochrome c oxidase subunit 7C)
- OXCT1 (3-oxoacid CoA-transferase 1)
- CKM (creatine kinase, M-type)
- AKR1B1 (aldo-keto reductase family 1 member B)
- CA3 (carbonic anhydrase 3)
- EPHX1 (epoxide hydrolase 1)
- MYL11 (myosin light chain 11)
- MCEE (methylmalonyl-CoA epimerase)
- PCCB (propionyl-CoA carboxylase subunit beta)
- RPLP1 (ribosomal protein lateral stalk subunit P1)
- PFKM (phosphofructokinase, muscle)
- RPSA2 (ribosomal protein SA 2)
- DCN (decorin)
- CDH5 (cadherin 5)
- PGAM2 (phosphoglycerate mutase 2)
- ECH1 (enoyl-CoA hydratase 1)
- FOS (Fos proto-oncogene, AP-1 transcription factor subunit)
- ACADS (acyl-CoA dehydrogenase short chain)
- ADIPOR2 (adiponectin receptor 2)
